Organism: Saccharomyces cerevisiae
Source: YeastEnrichr library GO Biological Process 2018
Set type: genes annotated to a Gene Ontology biological process

Genes (19):
- TDH1 (glyceraldehyde-3-phosphate dehydrogenase (phosphorylating) TDH1)
- CDC19 (pyruvate kinase CDC19)
- GPM1 (phosphoglycerate mutase GPM1)
- TPI1 (triose-phosphate isomerase TPI1)
- HXK2 (hexokinase 2)
- PYK2 (pyruvate kinase PYK2)
- PGI1 (glucose-6-phosphate isomerase)
- NGK1 (hexokinase)
- ENO2 (phosphopyruvate hydratase ENO2)
- ENO1 (phosphopyruvate hydratase ENO1)
- EMI2 (putative glucokinase)
- PGK1 (phosphoglycerate kinase)
- TDH3 (glyceraldehyde-3-phosphate dehydrogenase (phosphorylating) TDH3)
- HXK1 (hexokinase 1)
- PFK1 (6-phosphofructokinase subunit alpha)
- FBA1 (fructose-bisphosphate aldolase FBA1)
- TDH2 (glyceraldehyde-3-phosphate dehydrogenase (phosphorylating) TDH2)
- PFK2 (6-phosphofructokinase subunit beta)
- GLK1 (glucokinase)

Gene set: glycolytic process (GO:0006096)
